Set: EPHA6 human kinase ARCHS4 coexpression
Species: Homo sapiens
Database: Enrichr library ARCHS4 Kinases Coexp
Set type: genes whose expression correlates most with the named gene across public RNA-seq samples
Resource: http://amp.pharm.mssm.edu/archs4

Genes (298):
R3HDM1, DUSP5P1, KCNQ5, ADCY1, SPTAN1, CIT, PEG3, NDST3, STEAP2, ANKS1B, CALM1, DGKB, ARNT2, TRIM2, RTL3, SLC8A1, BMPR2, SLC1A2, LONRF2, HERC1, SDCBPP1, TTBK2, ARHGEF9, RASGRF2, ATP2B2,
SECISBP2L, PLCB1, DTNA, ASTN1, DNM3, NBEA, PTPRD, LRP1B, ZNF365, CAMSAP2, KCNA4, SCN8A, RP3-403A15.5, CACNA1B, CSMD1, SCN1A, ZDBF2, ENC1, OR9N1P, KCNA1, SYT16, LRCH2, ANO3, ARHGAP21, PPFIA2,
KIAA1328, LRRC7, KCNA2, KALRN, UNC13A, PCDHGC5, CLVS2, SLC4A10, MYO9A, RP11-1217F2.9, ATP2B1, MYT1L, MAP1A, CBLN2, ADGRL3, NALCN, GRIN2A, SV2C, ATP9B, KCNC2, RYR3, NAV3, TMOD2, CADM2, ATP9A,
PRRG1, PLXNA4, SOFU1, EPHA4, FRK, FAM135B, KSR2, MRTFB, PDE1B, SYNDIG1L, GRIA2, GPR12, ADGRB3, SV2B, KCNH1, TSSK5P, FAM194C, RP11-384B12.3, GABRG1, GRM5, PRUNE2, GRIA3, CNTN1, SPATA31H1, ARHGAP32,
DRD1, CEP170, SYNE1, SGIP1, KIAA1549L, TAC1, CSRNP3, RAPGEF5, C4orf50, KCNMA1, SH3GL3, ADD2, RIMS1, HECW1, GPR158, RORB, FAM241A, SYT1, SCN2A, EHBP1, ABI2, PDE10A, SYNPR, UNC13C, PRKACB,
FSIP2, TTLL7, C11orf87, PSD3, DCLK1, HECTD4, GUCY1A2, WDR17, DDX3P1, GABRA4, GNAL, DLG2, RANBP3L, GPR52, DHX57, TENM4, ATP6AP1L, PPM1E, RP11-321E2.2, PCLO, AKT3, PPP1R9A, KCNQ3, PEX5L, CCDC144A,
CYP46A1, ANK3, ANK2, TIGD1, CTTNBP2, GXYLT1P3, ITSN1, MAGEE2, FZD3, NTRK3, SHC3, RGPD6, AKAP9, KIF1B, FBXO15, AC079355.1, NCAM1, PPP2R2C, ARHGAP20, CDR1, CHL1, RALGAPA1, BLOC1S6, CAMK4, AKAP6,
CNKSR2, SYT11, DLGAP1, AJAP1, DOK6, DOCK3, SEPTIN3, SRGAP3, PPP2R2B, PCDH9, BSN, KCNS2, RYR2, KCNAB1, CDKL2, FBXL17, KCTD16, RGS8, AKAP5, SERPINH1P1, KCNH5, ZC3H6, NSG2, BTBD8, ASH1L,
WDFY3, TANC2, RP11-673D15.8, RP11-822E23.6, NMNAT2, GPR88, ATRNL1, IGFL4, ST8SIA3, NETO1, SLITRK3, GRM7, NCAM2, INTU, SYT9, TMEM178B, SLC9A7, PLEKHA5, ADAM23, CACNA1E, ARHGEF12, MAP2, LMO3, PDZD2, CNTNAP5,
TULP4, TEX35, FRY, CHN1, ZNF483, SYNJ1, ATP8A2, PFN1P2, FOLH1, KIDINS220, RP11-474L11.5, RGS7BP, PKD1L1, ADAM22, ADAMTSL3, OPCML, FUT9, CAMKV, FRMPD4, RBFOX1, DNAJC6, RPAP2, PTPRO, ASB3, ARPP21,
UNC80, FAT3, KCNB1, ARPP19, STXBP5L, SLC24A2, SCN3B, CACNA2D3, DGKI, RP11-384B12.2, AK5, LSAMP, CDKL5, CALN1, RALYL, BLTP1, PTPN5, ZNF91, TTC34, NEGR1, C5orf22, APC, MIPOL1, CDK2AP2P2, MAGI2,
AKAP11, MBD5, DGKH, ADCY5, TMEM132B, FGF13, FAT4, MYO5A, NOPCHAP1, NEO1, TEX9, NELL2, CDK4P1, CACNB4, C2orf66, MYCBP2, HYDIN2, HPCA, FGD4, FRRS1L, PREPL, KCNV1, HTR4
